# nonhomologous end joining complex

Organism: Aspergillus nidulans FGSC A4
Source: Gene Ontology annotations
Aspect: cellular component
Evidence codes: IBA biological aspect of ancestor

A protein complex that plays a role in DNA double-strand break repair via nonhomologous end joining. Such complexes typically contain a specialized DNA ligase (e.g. Lig4 in eukaryotes) and one or more proteins that bind to DNA ends.

Genes annotated directly (1):
- ANIA_00437 (putative DNA repair protein): part of, IBA

Further genes annotated to more specific terms (3):
lig4, ANIA_04519, ANIA_08014

Identifier: GO:0070419
Synonyms: NHEJ complex; non-homologous end joining complex
Parent terms: is a intracellular protein-containing complex; is a DNA repair complex
Child terms with annotated genes: DNA ligase IV complex (3)
